decreased protein kinase activity
Schizosaccharomyces pombe, PomBase single-locus phenotype annotations

A molecular function phenotype in which the observed rate of a protein kinase activity is decreased.

Identifier: FYPO:0001382
Synonyms: reduced protein kinase activity
Parent terms: is a decreased catalytic activity; is a abnormal protein kinase activity
Child terms with annotated genes: decreased protein kinase activity during cellular response to hydroxyurea (12); decreased protein kinase activity during mitotic interphase (11); decreased protein kinase activity during cellular response to heat (3); decreased protein kinase activity during cellular response to DNA damage (2); decreased protein kinase activity during meiosis II (1); decreased protein kinase activity during cellular response to UV (1); decreased protein kinase activity during cellular response to hydrogen peroxide (1); decreased protein kinase activity during cellular response to osmotic stress (1); decreased protein kinase activity during mitosis (1); decreased cyclin-dependent protein kinase activity (1)

Genes whose perturbation gives this phenotype (65):
- ark1 (aurora kinase): ark1-as3 (amino_acid_mutation, Not assayed or wild type, Enzyme assay data) PMID:21965528
- cdc11 (SIN component scaffold protein cdc11): cdc11-123 (amino_acid_mutation, Not assayed or wild type, Enzyme assay data) PMID:10459013
- cdc13 (G2/M B-type cyclin Cdc13): cdc13-245 (amino_acid_mutation, Not assayed or wild type, Enzyme assay data) PMID:12023299
- cdc14 (SIN component Cdc14): cdc14-118 (amino_acid_mutation, Not assayed or wild type, Enzyme assay data) PMID:10459013
- cdc18 (MCM loader): cdc18+ (wild_type, Overexpression, Enzyme assay data) PMID:9739083
- cdc2 (cyclin-dependent protein kinase Cdk1/Cdc2): cdc2-DL45 (amino_acid_mutation, Overexpression, Enzyme assay data) PMID:7774573; cdc2-as (amino_acid_mutation, Not assayed or wild type, Enzyme assay data) PMID:18303049; cdc2-M35 (amino_acid_mutation, Not assayed or wild type, Enzyme assay data) PMID:2665944; 12 more
- cdc25 (protein tyrosine phosphatase Cdc25): cdc25-22 (amino_acid_mutation, Not assayed or wild type, Enzyme assay data) PMID:9182666; cdc25-22 (amino_acid_mutation, Not assayed or wild type, Enzyme assay data) PMID:2665944
- cdc3 (profilin): cdc3-124 (amino_acid_mutation, Not assayed or wild type, Enzyme assay data) PMID:10459013
- cdc45 (DNA replication pre-initiation complex subunit Cdc45): sna41-928 (unknown, Not assayed or wild type, Western blot assay) PMID:21099360
- cdc7 (serine/threonine protein kinase SIN pathway Cdc7): cdc7-24 (unknown, Not assayed or wild type, Western blot assay) PMID:8039497; cdc7-24 (unknown, Not assayed or wild type, Enzyme assay data) PMID:10459013
- cdr2 (serine/threonine protein kinase Cdr2): cdr2-K39A (amino_acid_mutation, Not assayed or wild type, Enzyme assay data) PMID:9843572
- cds1 (replication checkpoint kinase cds1): cds1delta (deletion, Enzyme assay data) PMID:10411894
- chk1 (protein kinase Chk1): chk1+ (wild_type, Overexpression, Enzyme assay data) PMID:9034337
- cka1 (serine/threonine protein kinase Cka1): orb5-19 (unknown, Not assayed or wild type, Enzyme assay data) PMID:8187760
- ckb1 (CK2 family regulatory subunit Ckb1): ckb1delta (deletion, Western blot assay) PMID:27935167
- cnd1 (condensin complex non-SMC subunit Cnd1): cnd1delta (deletion, microscopy) PMID:12000964
- cnd2 (condensin complex non-SMC subunit Cnd2): cnd2delta (deletion, microscopy) PMID:12000964; cnd2-1 (amino_acid_mutation, Not assayed or wild type, microscopy) PMID:12000964
- cnd3 (condensin complex non-SMC subunit Cnd3): cnd3delta (deletion, microscopy) PMID:12000964
- crb2 (DNA repair protein): crb2(BRCT-778) (partial_amino_acid_deletion, Overexpression, Enzyme assay data) PMID:14739927
- csk1 (cyclin-dependent kinase-activating kinase Csk1): csk1delta (deletion, gel electrophoresis) PMID:16428435; csk1-D148N (amino_acid_mutation, Not assayed or wild type, Enzyme assay data) PMID:16428435
- ctp1 (CtIP family endonuclease): ctp1delta (deletion, Enzyme assay data) PMID:19211838
- cut14 (condensin complex SMC subunit Smc2): cut14delta (deletion, microscopy) PMID:12000964
- cut3 (condensin complex SMC subunit Smc4): cut3delta (deletion, microscopy) PMID:12000964
- cyr1 (adenylate cyclase): cyr1delta (deletion, reporter gene assay) PMID:31562247
- dim1 (U4/U6-U5 snRNP complex subunit Dim1): dim1-35 (amino_acid_mutation, Not assayed or wild type, Enzyme assay data) PMID:9182666
- dma1 (mitotic spindle checkpoint ubiquitin ligase Dma1): dma1delta (deletion, Enzyme assay data) PMID:12479804; dma1+ (wild_type, Overexpression, microscopy) PMID:12479804
- fkh2 (DNA-binding forkhead transcription factor Fkh2): fkh2-S462A (amino_acid_mutation, Not assayed or wild type, Enzyme assay data) PMID:26804917; fkh2-S481A,S522A (amino_acid_mutation, Not assayed or wild type, Enzyme assay data) PMID:26804917; fkh2-S462A,S481A,S522A (amino_acid_mutation, Not assayed or wild type, Enzyme assay data) PMID:26804917; 4 more
- gad8 (serine/threonine protein kinase (AGC family) Gad8): gad8-S546A (amino_acid_mutation, Not assayed or wild type, Enzyme assay data) PMID:25590601; gad8-S546A (amino_acid_mutation, Not assayed or wild type, Enzyme assay data) PMID:12805221; gad8-T387A (amino_acid_mutation, Not assayed or wild type, microscopy) PMID:12805221
- gsk3 (serine/threonine protein kinase Gsk3): gsk3-Y192F (amino_acid_mutation, Not assayed or wild type, Enzyme assay data) PMID:8524294
- hhp1 (serine/threonine protein kinase (CK1 family) Hhp1): hhp1-R261E (amino_acid_mutation, Not assayed or wild type, Enzyme assay data) PMID:29742018; hhp1-280-365 (partial_amino_acid_deletion, Not assayed or wild type, Enzyme assay data) PMID:29742018; hhp1-R272E,K273E (amino_acid_mutation, Not assayed or wild type, Enzyme assay data) PMID:29742018
- hhp2 (serine/threonine protein kinase (CK1 family) Hhp2): hhp2-1-278 (partial_amino_acid_deletion, Not assayed or wild type, Enzyme assay data) PMID:29742018
- hsk1 (Dbf4(Dfp1)-dependent protein kinase Hsk1): hsk1-T291E (amino_acid_mutation, Overexpression, Enzyme assay data) PMID:9705352; hsk1-89 (amino_acid_mutation, Not assayed or wild type, Western blot assay) PMID:11359920; hsk1-KK (amino_acid_mutation, Not assayed or wild type, Western blot assay) PMID:10409743; 2 more
- isp7 (2-oxoglutarate-Fe(2+) oxygenase superfamily protein): isp7+ (wild_type, Overexpression, Western blot assay) PMID:24344203
- ksg1 (serine/threonine protein kinase Ksg1): ksg1-208 (amino_acid_mutation, Not assayed or wild type, Enzyme assay data) PMID:12805221
- mad3 (mitotic spindle checkpoint protein Mad3): mad3-N9A (amino_acid_mutation, Not assayed or wild type, Enzyme assay data) PMID:26882497; mad3-18A (amino_acid_mutation, Not assayed or wild type, Enzyme assay data) PMID:26882497; mad3-C9A (amino_acid_mutation, Not assayed or wild type, Enzyme assay data) PMID:26882497
- mcs4 (response regulator Mcs4): mcs4delta (deletion, cell growth assay) PMID:32915139
- mei3 (meiosis inducing protein Mei3;protein Mei3): mei3-RA3 (amino_acid_mutation, Not assayed or wild type, Enzyme assay data) PMID:12664134
- mor2 (morphogenesis protein Mor2): mor2-786 (nucleotide_mutation, Not assayed or wild type, Enzyme assay data) PMID:16096637
- mrc1 (claspin): mrc1-6A (amino_acid_mutation, Not assayed or wild type, Western blot assay) PMID:21099360
- mre11 (Mre11 nuclease): mre11-D65N (amino_acid_mutation, Not assayed or wild type, cell growth assay) PMID:19211838; mre11delta (deletion, Enzyme assay data) PMID:19211838; mre11-D25A (amino_acid_mutation, Knockdown, Enzyme assay data) PMID:19211838; 3 more
- nak1 (PAK-like kinase Nak1): nak1-1-562 (partial_amino_acid_deletion, Not assayed or wild type, Enzyme assay data) PMID:12427731; nak1-125 (amino_acid_mutation, Not assayed or wild type, Enzyme assay data) PMID:16096637; nak1-125 (amino_acid_mutation, Not assayed or wild type, Enzyme assay data) PMID:17317928; 1 more
- nbs1 (Mre11 complex BRCT domain subunit Nbs1): nbs1delta (deletion, Enzyme assay data) PMID:19211838
- pim1 (RCC1 family Ran GEF): pim1-46 (unknown, Not assayed or wild type, Enzyme assay data) PMID:1855255
- plo1 (Polo kinase Plo1): plo1-ts2 (amino_acid_mutation, Not assayed or wild type, cell growth assay) PMID:12815070; plo1-ts19 (partial_amino_acid_deletion, Not assayed or wild type, cell growth assay) PMID:12815070
- pmo25 (mo25 family protein Pmo25): pmo25-35 (amino_acid_mutation, Not assayed or wild type, Enzyme assay data) PMID:16096637
- pyp2 (protein tyrosine phosphatase Pyp2): pyp2+ (wild_type, Knockdown, Enzyme assay data) PMID:17952063
- rho1 (Rho family GTPase Rho1): rho1-596 (amino_acid_mutation, Not assayed or wild type, Western blot assay) PMID:24498240
- rho2 (Rho family GTPase Rho2): rho2delta (deletion, Western blot assay) PMID:24498240
- rpn12 (proteasome regulatory particle lid subunit RPN12): mts3-1 (unknown, Not assayed or wild type, Western blot assay) PMID:8621436
- rst2 (DNA-binding transcription factor, glucose starvation sensing, Rst2): rst2-M1 (amino_acid_mutation, Not assayed or wild type, Enzyme assay data) PMID:11739717
- ryh1 (Rab family GTPase Ryh1): ryh1delta (deletion, Enzyme assay data) PMID:21035342
- shk1 (PAK-like kinase Shk1): shk1-M460G (amino_acid_mutation, Not assayed or wild type, Enzyme assay data) PMID:19029336
- sid1 (PAK-like GC kinase Sid1): sid1-N (partial_amino_acid_deletion, Not assayed or wild type, Co-immunoprecipitation experiment) PMID:11384993; sid1-239 (amino_acid_mutation, Not assayed or wild type, Enzyme assay data) PMID:17317928; sid1-239 (amino_acid_mutation, Not assayed or wild type, Enzyme assay data) PMID:10459013
- sid2 (serine/threonine protein kinase (NDR family) Sid2): sid2-250 (amino_acid_mutation, Not assayed or wild type, Enzyme assay data) PMID:10837231
- sid4 (SIN component scaffold protein Sid4): sid4-SA1 (amino_acid_mutation, Not assayed or wild type, Enzyme assay data) PMID:10459013
- sin1 (MAP kinase-interacting protein Sin1): sin1delta (deletion, Enzyme assay data) PMID:18235227; sin1delta (deletion, Enzyme assay data) PMID:21035342
- spg1 (GTPase Spg1): spg1-106 (amino_acid_mutation, Not assayed or wild type, Enzyme assay data) PMID:10459013
- ssp2 (AMP-activated serine/threonine-protein kinase catalytic subunit Ssp2): ssp2-N345A (amino_acid_mutation, Not assayed or wild type, Enzyme assay data) PMID:19474788; ssp2-L341D (amino_acid_mutation, Not assayed or wild type, Enzyme assay data) PMID:19474788; ssp2-L342D (amino_acid_mutation, Not assayed or wild type, Enzyme assay data) PMID:19474788; 4 more
- ste11 (DNA-binding transcription factor Ste11): ste11-T88A (amino_acid_mutation, Not assayed or wild type, Enzyme assay data) PMID:28671615; ste11-T82A (amino_acid_mutation, Not assayed or wild type, Enzyme assay data) PMID:28671615
- ste20 (target of rapamycin complex 2 subunit ste20): ste20delta (deletion, Enzyme assay data) PMID:18235227; ste20delta (deletion, Enzyme assay data) PMID:21035342
- swi3 (replication fork protection complex subunit Swi3): swi3-E40 (amino_acid_mutation, Not assayed or wild type, Enzyme assay data) PMID:20967229; swi3-NBT7 (amino_acid_mutation, Not assayed or wild type, Enzyme assay data) PMID:20967229; swi3-E31 (amino_acid_mutation, Not assayed or wild type, Enzyme assay data) PMID:20967229; 1 more
- tor1 (TORC2 serine/threonine protein kinase Tor1): tor1delta (deletion, Enzyme assay data) PMID:18235227; tor1delta (deletion, Enzyme assay data) PMID:21035342
- tor2 (TORC1 serine/threonine protein kinase Tor2): tor2-ts6 (amino_acid_mutation, Not assayed or wild type, Enzyme assay data) PMID:24741065; tor2-L2048S (amino_acid_mutation, Not assayed or wild type, Enzyme assay data) PMID:22645648
- wat1 (TOR complex subunit Wat1): wat1delta (deletion, Enzyme assay data) PMID:18235227
- win1 (MAP kinase kinase kinase Win1): win1-K1149R (amino_acid_mutation, Not assayed or wild type, Western blot assay) PMID:9693384

Further genes annotated to more specific terms (17):
- cdc10 (DNA-binding transcription factor, MBF transcription factor complex subunit Cdc10)
- cdc16 (two-component GAP Cdc16)
- cdk9 (P-TEFb-associated cyclin-dependent protein kinase Cdk9)
- clp1 (Cdc14 family protein phosphatase Clp1)
- ctf18 (Ctf18 RFC-like complex subunit Ctf18)
- cut12 (protein Cut12)
- mes1 (protein Mes1)
- mus81 (Holliday junction resolvase subunit Mus81)
- orc1 (origin recognition complex subunit Orc1)
- pol1 (DNA-directed DNA polymerase alpha catalytic subunit POL1)
- rad17 (RFC-like checkpoint protein Rad17)
- rad3 (ATR checkpoint kinase Rad3)
- rum1 (CDK inhibitor Rum1)
- spp2 (DNA primase large subunit Spp2)
- tel1 (ATM checkpoint kinase)
- tel2 (TTT co-chaperone complex LRR repeat subunit Tel2)
- wis4 (MAP kinase kinase kinase Wis4)
